behavioral defense response
Homo sapiens, Harmonizome dataset GO Biological Process Annotations 2015

A behavioral response seeking to protect an organism from an a perceived external threat to that organism. (Gene Ontology, GO_0002209)

Link: http://amigo.geneontology.org/amigo/term/GO:0002209
Set type: biological process

Genes (27):
- ADCYAP1 (adenylate cyclase activating polypeptide 1)
- ALS2 (alsin Rho guanine nucleotide exchange factor ALS2)
- BCL2 (BCL2 apoptosis regulator)
- BDNF (brain derived neurotrophic factor)
- CCK (cholecystokinin)
- DBI (diazepam binding inhibitor, acyl-CoA binding protein)
- DEAF1 (DEAF1 transcription factor)
- DRD1 (dopamine receptor D1)
- DRD4 (dopamine receptor D4)
- FBXL20 (F-box and leucine rich repeat protein 20)
- GABRA5 (gamma-aminobutyric acid type A receptor subunit alpha5)
- GNG7 (G protein subunit gamma 7)
- GRIK2 (glutamate ionotropic receptor kainate type subunit 2)
- GRIN2B (glutamate ionotropic receptor NMDA type subunit 2B)
- GRM7 (glutamate metabotropic receptor 7)
- HTR1A (5-hydroxytryptamine receptor 1A)
- HTR2C (5-hydroxytryptamine receptor 2C)
- MAPK8IP2 (mitogen-activated protein kinase 8 interacting protein 2)
- MDK (midkine)
- MECP2 (methyl-CpG binding protein 2)
- NEUROD2 (neuronal differentiation 2)
- NPY2R (neuropeptide Y receptor Y2)
- NR2E1 (nuclear receptor subfamily 2 group E member 1)
- PDE8B (phosphodiesterase 8B)
- PENK (proenkephalin)
- USP46 (ubiquitin specific peptidase 46)
- VDAC1 (voltage dependent anion channel 1)
